microRNA set: UBE2NL
Species: Homo sapiens
Database: miEAA, miRTarBase mature

microRNAs (1):
- hsa-miR-30c-5p
